PDZD7 (Homo sapiens): relations recorded in curated interaction databases

PDZD7 interacts with ADGRV1 (IntAct) [PMID 20440071]; CEP76 (BioGRID) [PMID 32296183]; DDX39A (BioGRID) [PMID 32393512]; H2BC18 (IntAct/BioGRID) [PMID 30021884]; H2BC9 (IntAct/BioGRID) [PMID 30021884]; PSMD14 (BioGRID) [PMID 30745168]; RPS6KA1 (BioGRID) [PMID 30726710]; USH2A (IntAct) [PMID 20440071].
PDZD7 is in a complex with ADGRV1 (IntAct/CORUM) [PMID 14681455, 25406310, 33193648]; MYO7A (CORUM) [PMID 27525485]; USH2A (IntAct/CORUM) [PMID 14681455, 25406310, 33193648]; WHRN (IntAct/CORUM) [PMID 14681455, 25406310, 33193648].